Organism: Homo sapiens
Source: DisGeNET, all sources
Class: Disease or Syndrome

Score 0.1 to 0.3 (8):
CYBB, CYBA, NCF2, RAG1, RAG2, ZAP70, CXCR4, NCF1

Score below 0.1, mostly text-mined (47):
- NTM (neurotrimin)
- IFNG (interferon gamma)
- IL12RB1 (interleukin 12 receptor subunit beta 1)
- MEFV (MEFV innate immunity regulator, pyrin)
- ABCB1 (ATP binding cassette subfamily B member 1)
- AKT1 (AKT serine/threonine kinase 1)
- BCL2 (BCL2 apoptosis regulator)
- TNFRSF8 (TNF receptor superfamily member 8)
- CD68 (CD68 molecule)
- CX3CR1 (C-X3-C motif chemokine receptor 1)
- CYP24A1 (cytochrome P450 family 24 subfamily A member 1)
- ETS1 (ETS proto-oncogene 1, transcription factor)
- HP (haptoglobin)
- HPD (4-hydroxyphenylpyruvate dioxygenase)
- IFNGR1 (interferon gamma receptor 1)
- IL1B (interleukin 1 beta)
- IL2 (interleukin 2)
- IL3RA (interleukin 3 receptor subunit alpha)
- IL4 (interleukin 4)
- IL10 (interleukin 10)
- CXCL10 (C-X-C motif chemokine ligand 10)
- CXCL9 (C-X-C motif chemokine ligand 9)
- MT1JP (metallothionein 1J, pseudogene)
- MYD88 (MYD88 innate immune signal transduction adaptor)
- NMT1 (N-myristoyltransferase 1)
- PDK1 (pyruvate dehydrogenase kinase 1)
- PLK1 (polo like kinase 1)
- PTEN (phosphatase and tensin homolog)
- CCL18 (C-C motif chemokine ligand 18)
- CCL19 (C-C motif chemokine ligand 19)
- TRBV20OR9-2 (T cell receptor beta variable 20/OR9-2 (non-functional))
- TNFRSF1A (TNF receptor superfamily member 1A)
- SOCS1 (suppressor of cytokine signaling 1)
- CCN6 (cellular communication network factor 6)
- SOCS3 (suppressor of cytokine signaling 3)
- PDLIM7 (PDZ and LIM domain 7)
- KDM5B (lysine demethylase 5B)
- TBC1D9 (TBC1 domain family member 9)
- AGO2 (argonaute RISC catalytic component 2)
- IGHV3-69-1 (immunoglobulin heavy variable 3-69-1 (pseudogene))
- VSX1 (visual system homeobox 1)
- NCAPG2 (non-SMC condensin II complex subunit G2)
- SEMA6A (semaphorin 6A)
- ALPK1 (alpha kinase 1)
- FCRL4 (Fc receptor like 4)
- LOC102723407 (immunoglobulin heavy variable 4-38-2-like)
- LOC102724971 (putative V-set and immunoglobulin domain-containing-like protein IGHV4OR15-8)

Disease: Lymphadenitis
UMLS: C0024205
